Organism: Homo sapiens
Source: DisGeNET, curated associations
Class: Disease or Syndrome

Associated genes (4):
- CHRNA1 (cholinergic receptor nicotinic alpha 1 subunit): score 0.60; GENOMICS_ENGLAND, UNIPROT; 6 papers
- CHRNB1 (cholinergic receptor nicotinic beta 1 subunit): score 0.30; GENOMICS_ENGLAND; 1 papers
- CHRND (cholinergic receptor nicotinic delta subunit): score 0.30; GENOMICS_ENGLAND; 1 papers
- CHRNE (cholinergic receptor nicotinic epsilon subunit): score 0.30; GENOMICS_ENGLAND; 1 papers

Disease: MYASTHENIC SYNDROME, CONGENITAL, 1A, SLOW-CHANNEL
UMLS: C4084823
